InterPro Predicted Protein Domain Annotations
Organism: Homo sapiens
Source: Harmonizome
Protein domains predicted for gene products based on sequence similarity to known domain signatures

PARVA, PARVB, PARVG (Parvin)
NIN (Ninein)
CER1, DAND5 (Cerberus)
TOB2 (Tob2; transducer of ERBB2, 2. TOB2 belongs to the TOB (see TOB1; MIM 605523)/BTG1 (MIM 109580) family of antiproliferative proteins, which are involved in the regulation of cell cycle progression.[supplied by OMIM, Apr 2004] (NCBI Entrez Gene Database, 10766))
MVB12A, MVB12B (FAM125)
NOP2 (P120R)
TMEM9, TMEM9B (TMEM9; transmembrane protein 9.  (NCBI Entrez Gene Database, 252839))
CTXN1, CTXN2, CTXN3 (Cortexin)
PES1 (Pescadillo)
BCL7A, BCL7B, BCL7C (BCL7)
FBN1, FBN2, FBN3 (Fibrillin)
NDRG1, NDRG2, NDRG3, NDRG4 (NDRG)
TCAP (Telethonin)
DDN (Dendrin)
FUNDC1, FUNDC2 (FUN14)
STC1, STC2 (Stanniocalcin)
TSLIG2 (Ashwin)
PABIR1, PABIR2, PABIR3 (FAM122)
UNC79 (UNC79; unc-79 homolog (C. elegans).  (NCBI Entrez Gene Database, 57578))
SIVA1 (Siva)
SLC26A5 (Prestin)
DACT1, DACT2, DACT3 (Dapper)
ITSN2 (Intersectin-2)
FLG, FLG2 (Filaggrin)
SDHAF3 (ACN9)
KALRN (Kalirin)
VIM (Vimentin)
WASHC1 (WASH1; WAS protein family homolog 1.  (NCBI Entrez Gene Database, 100287171))
MKI67 (K167R)
NNAT (Neuronatin)
